Transcription factor: GLI1 (GLI family zinc finger 1)
Species: Homo sapiens
Database: ChEA3 tissue library, ovary
Content: genes co-expressed with the factor in samples of this tissue

Co-expressed genes (300):
HMGB3P18, FOXO1B, AC006026.9, LHX8, CXADRP3, HGF, FOXN4, DDX43P3, SGCZ, LBX1, ANO3, PLPPR3, CCND2, CDC42EP5, RP11-669B18.1, RPS26P4, CYSLTR2, HOXB9, CBX8, CTD-2126E3.5, MAB21L2, VMO1, SLC10A4, BRINP3, PTCH1,
ARMC9, IGF2BP1, PGPEP1L, RP11-776K3.1, SHISAL2B, NES, MAB21L1, DKKL1, FREM2, RCOR2, PCOLCE, PLA2G3, RBM17P4, TERF1P2, TEX15, ZAR1, MMRN1, ADAM11, DIRAS1, MTND4P24, NF1P8, UBTFL10, C2CD4C, RIPPLY2, AC010091.1,
PEBP1P1, JAM3, ATP8B2, HOXC10, CXXC4, RBM17P1, KREMEN2, ANKRD34A, LIN28B, SYPL2, HTR1F, CTD-2160D9.1, RP11-17M15.2, TYRP1, FBP2, HTR2B, RP11-810K23.10, MEIOB, CPT1C, NR2F1, RP11-746P2.3, HOXB5, RP11-323I15.3, TRBV26OR9-2, CFH,
TBX2, GCG, HOXB6, CALHM4, PLPP7, GOLGA8M, CNNM1, PRSS3P4, DSG1, RP11-834C11.12, RPL12P42, FZD8, NUTF2P6, LIPG, LONP1, CLDN20, DDR2, AC092013.1, MAPK12, HOXC6, GJA1, RPSAP63, FAM170B, NME4, SPATA12,
SATB1, LINC00265-3P, ZNF467, COLGALT2, RP5-1120P11.4, AC055876.1, GLRA4, KAZALD1, RNASEH1P1, ARMCX2, RP11-293D9.2, RARRES2P7, EVA1B, BGLAP, KCNIP3, PPP5D1P, TEKTL1, GNG8, PAX9, PPP1R9B, TBKBP1, RP11-485O14.1, ARHGEF40, BAHCC1, REPIN1,
GAS2L1P2, CBX2, FAM86MP, LTBP4, FGD1, GDF10, SPRY2, PAQR3, RP11-12A20.12, GOLGA2P10, SOCS2, CCR1, ANK2, ZCCHC3, CD248, PTH2, TUBB7P, CNN2P10, SLC6A2, SPANXN2, SIX1, PBX3, MATCAP1, FERMT2, DUSP9,
CH17-262O2.1, CTC-260E6.2, HAPLN1, DLK1, CH17-140K24.8, DNAJA3, NTF4, ESPNL, FKBP10, ITPRIPL1, GOLGA8S, GFY, FHL3, ARMCX4, NLGN3, FUS, LA16C-60G3.7, TRMT112P4, HNRNPA1P4, MSRB3, POU1F1, FGFBP3, AC104451.2, LL0XNC01-240C2.1, OR4K7P,
P3H3, SNX18P5, MESTP4, RP11-578F21.10, RDH10, TIMM17BP1, CCDC8, ISYNA1, HBQ1, CGB7, RP11-382N13.6, CDC50B, PHC1P1, HNRNPCP2, DLX2, HNRNPABP1, CASKIN1, RP11-328P23.2, RP11-413E6.2, EMX1, SLC5A6, SAMD11, ABCD2, NPAS1, C19orf81,
AP000648.6, KRTAP13-1, CNTNAP1, RSU1, PWWP2AP1, GPHA2, RBPMS2, GLI2, EPOP, RERGL, FBXL19, CIMAP1D, TRPV3, RP11-459D22.1, HOXB8, DPH7, RP5-935K16.2, DLG4, ZBTB40, SUN3, OR4A17P, RP11-671M22.4, ELOVL4, SH3BGR, NANOGP9,
PABPC1L, RP11-846F4.11, ADGRF5P2, DACH2, ZNF692, NUCLEOLIN, UGT3A2, HHIP, E2F3P2, PHYKPL, CCDC74A, NANOGP8, RP11-629O4.1, ZNHIT1P1, WIF1, TDRD3, ARHGAP19, MAP2K6, OR3A5P, FKBP4P8, PHKA2, FAM47A, SPRY4, ZNF786, ISL1,
TWIST1, RP11-810K23.9, AC007040.11, RTN2, LRRC3B, PLA2G2F, ISL2, CTB-14A14.2, RP11-12D5.5, CCDC74B, AC138969.4, RNASEH1P2, AMPD2, RSAD1, ARF4P4, FGF21, PCGF2, HBZ, FASN, RP11-589M4.4, NOS3, RP11-536C10.11, RP11-298I3.5, LOC102724560, MEF2B,
PRKD3, SCN9A, BRAT1, PLCXD1, RP4-706A16.3, DLX1, CENPO, RP11-540D14.8, ABCA7, KLHL8, SLIT2, PLOD1, CCDC78, CTB-60B18.22, BOC, COL11A1, LL22NC03-30E12.11, TEDC2, BMPER, GABRD, TP73, B4GALNT4, SLC29A2, RP11-746P2.5, KERA
